MOSPD2
Homo sapiens, miEAA, NPInter mature

microRNAs (70):
- hsa-miR-548d-3p
- hsa-miR-519e-3p
- hsa-miR-4274
- hsa-miR-374a-3p
- hsa-miR-4328
- hsa-miR-338-3p
- hsa-miR-621
- hsa-miR-548a-3p
- hsa-miR-593-3p
- hsa-miR-3121-3p
- hsa-miR-548b-3p
- hsa-miR-548f-3p
- hsa-miR-107
- hsa-miR-466
- hsa-miR-589-3p
- hsa-miR-548l
- hsa-miR-630
- hsa-miR-634
- hsa-miR-330-3p
- hsa-miR-30a-3p
- hsa-miR-325
- hsa-miR-647
- hsa-miR-302b-3p
- hsa-miR-548a-5p
- hsa-miR-508-3p
- hsa-miR-766-3p
- hsa-miR-223-3p
- hsa-miR-32-3p
- hsa-miR-629-3p
- hsa-miR-544a
- hsa-miR-604
- hsa-miR-30e-3p
- hsa-miR-641
- hsa-miR-513a-3p
- hsa-miR-515-3p
- hsa-miR-4310
- hsa-miR-610
- hsa-miR-922
- hsa-miR-3201
- hsa-miR-3171
- hsa-miR-3065-3p
- hsa-miR-374b-3p
- hsa-miR-30d-3p
- hsa-miR-548j-5p
- hsa-miR-548c-3p
- hsa-miR-22-3p
- hsa-miR-10b-3p
- hsa-miR-2116-3p
- hsa-miR-103a-2-5p
- hsa-miR-561-3p
- hsa-miR-548k
- hsa-miR-548n
- hsa-miR-532-3p
- hsa-miR-548i
- hsa-miR-655-3p
- hsa-miR-297
- hsa-miR-668-3p
- hsa-miR-3148
- hsa-miR-142-3p
- hsa-miR-335-3p
- hsa-miR-559
- hsa-miR-205-3p
- hsa-miR-495-3p
- hsa-miR-548e-3p
- hsa-miR-302d-3p
- hsa-miR-628-3p
- hsa-miR-1252-5p
- hsa-miR-548t-5p
- hsa-miR-548h-5p
- hsa-miR-548w
